Kinase: FASTK (Fas activated serine/threonine kinase)
Species: Homo sapiens
Database: KEA3, Cheng.KSIN library
Content: kinase-substrate interactions compiled by Cheng and colleagues

Substrates (5):
CBL, CRY1, PITX1, SF1, TIA1
